# TANOMASTAT

Organism: Homo sapiens
Source: Probes & Drugs

Targets (5):
- MMP13 (matrix metallopeptidase 13): biochemical pActivity 5.8
- MMP2 (matrix metallopeptidase 2): biochemical pActivity 7.04
- MMP3 (matrix metallopeptidase 3): biochemical pActivity 5.1
- MMP8 (matrix metallopeptidase 8): biochemical pActivity 6.52
- MMP9 (matrix metallopeptidase 9): biochemical pActivity 5.51
